abnormal RR interval
Mus musculus, Mouse Genome Informatics, Mammalian Phenotype annotations of single-gene genotypes

anomaly in the length of the interval between an R wave and the next R wave; the RR interval is the inverse of the heart rate

Identifier: MP:0010504
Parent terms: is a abnormal heart electrocardiography waveform feature
Child terms with annotated genes: prolonged RR interval (133); shortened RR interval (17)

Genes whose perturbation gives this phenotype (5):
- Hcn1 (hyperpolarization activated cyclic nucleotide gated potassium channel 1): Hcn1<tm2Kndl>/Hcn1<tm2Kndl> PMID:24218458
- Nup155 (nucleoporin 155): Nup155<Gt(RRD107)Byg>/Nup155<+> PMID:19070573
- Rbm20 (RNA binding motif protein 20): Rbm20<em3Wguo>/Rbm20<em3Wguo> PMID:35041844; Rbm20<em3Wguo>/Rbm20<+> PMID:35041844
- Scn10a (sodium channel, voltage-gated, type X, alpha): Scn10a<Psm>/Scn10a<Psm> PMID:22087007
- Scn1a (sodium channel, voltage-gated, type I, alpha): Scn1a<tm1.1Kzy>/Scn1a<+> PMID:24155976

Further genes annotated to more specific terms (149):
- 1700030J22Rik (RIKEN cDNA 1700030J22 gene)
- Acsm5 (acyl-CoA synthetase medium-chain family member 5)
- Afap1l2 (actin filament associated protein 1-like 2)
- Agpat1 (1-acylglycerol-3-phosphate O-acyltransferase 1)
- Ak4 (adenylate kinase 4)
- Anapc7 (anaphase promoting complex subunit 7)
- Ank2 (ankyrin 2, brain)
- Arl5a (ADP-ribosylation factor-like 5A)
- Arsj (arylsulfatase J)
- Arv1 (ARV1 homolog, fatty acid homeostasis modulator)
- Asap1 (ArfGAP with SH3 domain, ankyrin repeat and PH domain1)
- Atp2b3 (ATPase, Ca++ transporting, plasma membrane 3)
- Atp8b1 (ATPase, class I, type 8B, member 1)
- Brd3 (bromodomain containing 3)
- Brinp2 (bone morphogenic protein/retinoic acid inducible neural-specific 2)
- Btnl4 (butyrophilin-like 4)
- Cacna1d (calcium channel, voltage-dependent, L type, alpha 1D subunit)
- Calm1 (calmodulin 1)
- Calm2 (calmodulin 2)
- Cap2 (cyclase associated actin cytoskeleton regulatory protein 2)
- Ccdc28a (coiled-coil domain containing 28A)
- Ccr6 (C-C motif chemokine receptor 6)
- Cd46 (CD46 antigen, complement regulatory protein)
- Chmp2b (charged multivesicular body protein 2B)
- Cmya5 (cardiomyopathy associated 5)
- Cox7a2l (cytochrome c oxidase subunit 7A2 like)
- Cpa5 (carboxypeptidase A5)
- Ctif (CBP80/20-dependent translation initiation factor)
- Ctps2 (cytidine 5'-triphosphate synthase 2)
- Cyp27a1 (cytochrome P450, family 27, subfamily a, polypeptide 1)
- Dcps (decapping enzyme, scavenger)
- Dennd5b (DENN domain containing 5B)
- Dgkb (diacylglycerol kinase, beta)
- Dmp1 (dentin matrix protein 1)
- Dpp8 (dipeptidylpeptidase 8)
- Dsp (desmoplakin)
- Efhb (EF hand domain family, member B)
- Egfr (epidermal growth factor receptor)
- Ehhadh (enoyl-Coenzyme A, hydratase/3-hydroxyacyl Coenzyme A dehydrogenase)
- Eif3k (eukaryotic translation initiation factor 3, subunit K)
- Eif4b (eukaryotic translation initiation factor 4B)
- Enpp1 (ectonucleotide pyrophosphatase/phosphodiesterase 1)
- Fam161a (family with sequence similarity 161, member A)
- Fhod1 (formin homology 2 domain containing 1)
- Fkbp4 (FK506 binding protein 4)
- Fsd2 (fibronectin type III and SPRY domain containing 2)
- Gabra2 (gamma-aminobutyric acid type A receptor subunit alpha 2)
- Gabre (gamma-aminobutyric acid (GABA) A receptor, subunit epsilon)
- Gatm (glycine amidinotransferase (L-arginine:glycine amidinotransferase))
- Gbp2 (guanylate binding protein 2)
- Gla (galactosidase, alpha)
- Gnb2 (guanine nucleotide binding protein (G protein), beta 2)
- Golt1b (golgi transport 1B)
- Got1 (glutamic-oxaloacetic transaminase 1, soluble)
- Hcrt (hypocretin)
- Hipk3 (homeodomain interacting protein kinase 3)
- Il18r1 (interleukin 18 receptor 1)
- Il33 (interleukin 33)
- Impact (impact, RWD domain protein)
- Irgq (immunity-related GTPase family, Q)
- Kcna7 (potassium voltage-gated channel, shaker-related subfamily, member 7)
- Kin (Kin17 DNA and RNA binding protein)
- Kl (klotho)
- Lamtor3 (late endosomal/lysosomal adaptor, MAPK and MTOR activator 3)
- Lcorl (ligand dependent nuclear receptor corepressor-like)
- Lilrb4b (leukocyte immunoglobulin-like receptor, subfamily B, member 4B)
- Lmna (lamin A)
- Lmtk2 (lemur tyrosine kinase 2)
- Lsm1 (LSM1 homolog, mRNA degradation associated)
- Maged1 (MAGE family member D1)
- Masp1 (MBL associated serine protease 1)
- Mindy2 (MINDY lysine 48 deubiquitinase 2)
- Mmaa (methylmalonic aciduria (cobalamin deficiency) type A)
- Mmab (methylmalonic aciduria (cobalamin deficiency) cblB type homolog (human))
- Mmp13 (matrix metallopeptidase 13)
- Mtg1 (mitochondrial ribosome-associated GTPase 1)
- Myo6 (myosin VI)
- Nadsyn1 (NAD synthetase 1)
- Nav1 (neuron navigator 1)
- Ndrg1 (N-myc downstream regulated gene 1)
- Ndufa6 (NADH:ubiquinone oxidoreductase subunit A6)
- Ndufa7 (NADH:ubiquinone oxidoreductase subunit A7)
- Ndufa8 (NADH:ubiquinone oxidoreductase subunit A8)
- Obp2b (odorant binding protein 2B)
- Ogn (osteoglycin)
- P3h1 (prolyl 3-hydroxylase 1)
- P4ha3 (procollagen-proline, 2-oxoglutarate 4-dioxygenase (proline 4-hydroxylase), alpha polypeptide III)
- Pcm1 (pericentriolar material 1)
- Pdcd7 (programmed cell death 7)
- Pepd (peptidase D)
- Pla2g10 (phospholipase A2, group X)
- Pla2g5 (phospholipase A2, group V)
- Prkab1 (protein kinase, AMP-activated, beta 1 non-catalytic subunit)
- Psors1c2 (psoriasis susceptibility 1 candidate 2 (human))
- Ptpn18 (protein tyrosine phosphatase, non-receptor type 18)
- Pygm (muscle glycogen phosphorylase)
- Rab3gap2 (RAB3 GTPase activating protein subunit 2)
- Rfc5 (replication factor C (activator 1) 5)
- Rnd2 (Rho family GTPase 2)
- Rnf166 (ring finger protein 166)
- Rrad (Ras-related associated with diabetes)
- Scarb1 (scavenger receptor class B, member 1)
- Scarb2 (scavenger receptor class B, member 2)
- Scoc (short coiled-coil protein)
- Selenot (selenoprotein T)
- Sfswap (splicing factor SWAP)
- Siral2 (SIR2 antiphage like 2)
- Six1 (sine oculis-related homeobox 1)
- Slc22a15 (solute carrier family 22 (organic anion/cation transporter), member 15)
- Slc29a1 (solute carrier family 29 (nucleoside transporters), member 1)
- Slc29a3 (solute carrier family 29 (nucleoside transporters), member 3)
- Slc6a6 (solute carrier family 6 (neurotransmitter transporter, taurine), member 6)
- Slfn1 (schlafen 1)
- Smad7 (SMAD family member 7)
- Smarcc2 (SWI/SNF related BAF chromatin remodeling complex subunit C2)
- Smo (smoothened, frizzled class receptor)
- Smpdl3a (sphingomyelin phosphodiesterase, acid-like 3A)
- Spa17 (sperm autoantigenic protein 17)
- Spg11 (SPG11, spatacsin vesicle trafficking associated)
- Spock1 (sparc/osteonectin, cwcv and kazal-like domains proteoglycan 1)
- Sppl3 (signal peptide peptidase 3)
- Spty2d1 (SPT2 chromatin protein domain containing 1)
- Tat (tyrosine aminotransferase)
- Tbcc (tubulin-specific chaperone C)
- Tex2 (testis expressed gene 2)
- Tex21 (testis expressed gene 21)
- Tfap4 (transcription factor AP4)
- Tg (thyroglobulin)
- Tmem203 (transmembrane protein 203)
- Tmem60 (transmembrane protein 60)
- Tnfrsf17 (tumor necrosis factor receptor superfamily, member 17)
- Topors (topoisomerase I binding, arginine/serine-rich)
- Tor1a (torsin family 1, member A (torsin A))
- Tox (thymocyte selection-associated high mobility group box)
- Trim55 (tripartite motif-containing 55)
- Trip13 (thyroid hormone receptor interactor 13)
- Try10 (trypsin 10)
- Ubap2l (ubiquitin-associated protein 2-like)
- Ubl7 (ubiquitin-like 7 (bone marrow stromal cell-derived))
- Ubr7 (ubiquitin protein ligase E3 component n-recognin 7 (putative))
- Uhrf2 (ubiquitin-like, containing PHD and RING finger domains 2)
- Unc45a (unc-45 myosin chaperone A)
- Vgf (VGF nerve growth factor inducible)
- Wbp1l (WW domain binding protein 1 like)
- Wdr6 (WD repeat domain 6)
- Zbed6 (zinc finger, BED type containing 6)
- Zdhhc22 (zinc finger, DHHC-type containing 22)
- Zfp280d (zinc finger protein 280D)
- Zfp541 (zinc finger protein 541)
